# cataract 34 multiple types

Organism: Homo sapiens
Source: Alliance of Genome Resources disease annotations
Evidence codes: IAGP association of genotype and phenotype

A cataract that has material basis in variation in the region 1p34.3-p32.2.

Associated genes (1):
- FOXE3 (forkhead box E3): implicated, IAGP

Identifier: DOID:0110230
Synonyms: autosomal recessive congenital cataract 3; cataract 34 multiple types with or without microcornea; CATC3; CTRCT34
Parent terms: is a cataract
